# response to paraquat

Organism: Homo sapiens
Source: Gene Ontology annotations
Aspect: biological process
Evidence codes: IEA electronic annotation

Any process that results in a change in state or activity of a cell or an organism (in terms of movement, secretion, enzyme production, gene expression, etc.) as a result of a paraquat stimulus.

Genes annotated directly (1):
- TAF2 (TATA-box binding protein associated factor 2): involved in, IEA

Identifier: GO:1901562
Parent terms: is a response to chemical
